5'-adenylyl sulfate transmembrane transport
Saccharomyces cerevisiae S288C, Gene Ontology annotations

The process in which 5'-adenylyl sulfate is transported across a membrane.

Identifier: GO:1902558
Synonyms: adenosine 5'-phosphosulfate transmembrane transport
Parent terms: is a purine ribonucleotide transport; is a adenine nucleotide transport; is a sulfur compound transport; is a purine-containing compound transmembrane transport; is a nucleotide transmembrane transport
Aspect: biological process
Evidence codes: IDA direct assay

Genes annotated directly (1):
- MRX21 (Mrx21p): involved in, IDA PMID:24296033
